resistance to chemicals: decreased (lovastatin)
Candida albicans SC5314, Candida Genome Database phenotype annotations

Parent terms: is a resistance to chemicals: decreased

Genes whose perturbation gives this phenotype (3):
- UPC2 (Upc2p): null, homozygous diploid, classical genetics PMID:15590814
- HMG1 (hydroxymethylglutaryl-CoA reductase (NADPH)): null, heterozygous diploid, competitive growth PMID:17604452
- ERG13 (hydroxymethylglutaryl-CoA synthase): null, heterozygous diploid, competitive growth PMID:17604452
